Plasmodium Hypoxanthine-guanine phosphoribosyltransferase (Malaria LACZ)
Therapeutic Target Database, patented-recorded target

Gene: Malaria LACZ
Synonyms: LACZ of Plasmodium falciparum (isolate FCR-3 / Gambia); Hypoxanthine phosphoribosyltransferase; HPRT; HGPRTase; HGPRT of Plasmodium falciparum (isolate FCR-3 / Gambia); Guanine phosphoribosyltransferase; GPRT
Class: Pentosyltransferase
Function: Converts guanine to guanosine monophosphate, and hypoxanthine to inosine monophosphate. Transfers the 5- phosphoribosyl group from 5-phosphoribosylpyrophosphate onto the purine. Plays a central role in the generation of purine nucleotides through the purine salvage pathway.

Drugs by highest clinical status
Patented: US9200020, Table 3, Compound 1B (inhibitor); US9200020, Table 3, Compound 2B (inhibitor); US9200020, Table 3 compound 8 (inhibitor)
Investigative: Carboxylic PRPP (inhibitor); 5--Monophosphate-9-Beta-D-Ribofuranosyl Xanthine (inhibitor); 9-[2-(1-Phosphonopropan-2-yloxy)ethyl]guanine (inhibitor); 7-Hydroxy-Pyrazolo[4,3-D]Pyrimidine (inhibitor); 3h-Pyrazolo[4,3-D]Pyrimidin-7-Ol (inhibitor); 9-[2-(1-Phosphonobutan-2-yloxy)ethyl]hypoxanthine (inhibitor); 9-[2-(1-Phosphonobutan-2-yloxy)ethyl]guanine (inhibitor); 9-Deazaguanine (inhibitor); Formycin B (inhibitor); Guanosine-5',3'-Tetraphosphate (inhibitor); Alpha-Phosphoribosylpyrophosphoric Acid (inhibitor); Guanosine-5'-Monophosphate (inhibitor); Inosinic Acid (inhibitor); Pyrophosphate 2- (inhibitor); Formic Acid (inhibitor); Acetate Ion (inhibitor)
